Organism: Homo sapiens
Source: Enrichr library DisGeNET
Set type: genes associated with a disease
Resource: https://www.disgenet.org

Genes (120):
ABCC8, ACTA1, ACTG2, ADGRG6, ALPL, AMER1, ASXL1, B3GLCT, BRAF, BSND, BUB1, BUB1B, BUB3, CEP57, CHD7, CHRNA1, CHRND, CHRNG, CLCNKA, CLCNKB, CNTN1, CNTNAP1, COL2A1, CRB2, CREBBP,
DHCR7, DIS3L2, DMPK, DNM2, DOK7, DYNC2I1, DYNC2LI1, EBP, EP300, ERBB3, ERF, ESCO2, FANCB, FGFR3, FIG4, FLNB, FLVCR2, FOXE1, FOXF1, GBA1, GBE1, GLDN, GLE1, GPC3, GPC4,
HBA1, HBA2, HIC1, HOXD13, HRAS, HSD17B4, HYLS1, IBA57, IGF2, INPPL1, ITGA6, ITGB4, KAT6B, KCNJ1, KCNJ6, KIAA0586, KIF7, KRAS, LBR, LMNA, LMOD1, LMOD3, LONP1, MAGED2, MTM1,
MUSK, MYCN, MYH11, MYLK, MYOD1, NEB, NPHP3, OTX2, PAFAH1B1, PHGDH, PIEZO1, PIGN, PIGY, PLEC, PRRX1, PSAT1, PTH1R, RAPSN, RIT1, RPL11, RYR1, SEMA3E, SHOC2, SIN3A, SKIC3,
SLC12A1, SLC25A26, SLC26A2, SLC26A3, SLC35D1, SMG9, SNRPB, SOX17, SOX9, SPINT2, TAPT1, TMCO1, TRAIP, TRIP11, TRIP13, TSEN54, TTC7A, WNT3, YWHAE, ZMPSTE24

Set: Polyhydramnios
